Gene list: Cyst
Species: Homo sapiens
Database: Enrichr library Jensen TISSUES
Set type: genes or proteins expressed in a tissue or cell type
Resource: http://tissues.jensenlab.org/

Genes (62):
KRAS AFP ANKS6 NPHP4 CLEC2A CFTR SIX3 PKD1 MT-ND1 CALCA PRKCSH NPHP1 SEC63 CD34 CES1 SYP XK INVS SACS PTH ARPP21 CES2 SMUG1 RRAGB MT-CO1
SDSL ATL3 PKHD1 USP6 NOTCH1 NODAL KRT17 FLCN KRT13 MTOR CYS1 BAG1 PKD2 18S CD40LG CD79A TG AVPR2 TP53 KRT7 MUC5AC MUC1 KRT19 CEACAM5 ANKS3
IFT88 PGR MNX1 GRPEL2 KRT20 CALB2 ENO2 PTCH1 RNU4ATAC HRAS EXOC5 PRKD1
